determination of heart left/right asymmetry
Sus scrofa, Gene Ontology annotations

Determination of the asymmetric location of the heart with respect to the left and right halves of the organism.

Identifier: GO:0061371
Synonyms: determination of cardiac left/right asymmetry
Parent terms: is a determination of left/right symmetry; part of heart development
Child terms with annotated genes: heart looping (18)
Aspect: biological process
Evidence codes: IBA biological aspect of ancestor

Genes annotated directly (1):
- CER1 (cerberus 1, DAN family BMP antagonist): involved in, IBA

Further genes annotated to more specific terms (18):
- DLL1 (delta like canonical Notch ligand 1)
- NOTCH1 (notch receptor 1)
- ASB2 (ankyrin repeat and SOCS box containing 2)
- FOXH1 (forkhead box H1)
- SMO (smoothened, frizzled class receptor)
- MEF2C (myocyte enhancer factor 2C)
- DNAAF1 (dynein axonemal assembly factor 1)
- VANGL2 (VANGL planar cell polarity protein 2)
- DVL2 (dishevelled segment polarity protein 2)
- NPHP3 (nephrocystin 3)
- IHH (Indian hedgehog signaling molecule)
- GATA4 (GATA binding protein 4)
- APLNR (apelin receptor)
- TBX20 (T-box transcription factor 20)
- DVL1 (dishevelled segment polarity protein 1)
- MESP1 (mesoderm posterior bHLH transcription factor 1)
- ENG (endoglin)
- CCDC40 (coiled-coil domain 40 molecular ruler complex subunit)
